Phenotype: abnormal large intestine placement
Species: Mus musculus
Database: Mouse Genome Informatics, Mammalian Phenotype annotations of single-gene genotypes
Description: different location or arrangement of the large intestinal tract
Identifier: MP:0003284
Parent terms: is a abnormal large intestine morphology; is a abnormal intestine placement
Child terms with annotated genes: abnormal cecum position (2)

Genes whose perturbation gives this phenotype (1):
- Lefty2 (left-right determination factor 2): Lefty2<tm2Hmd>/Lefty2<tm2Hmd> PMID:11703930

Further genes annotated to more specific terms (2):
Clmp, Tcf7l2
